# NCI-H2106

Organism: Homo sapiens
Source: Harmonizome dataset Klijn et al., Nat. Biotechnol., 2015 Cell Line Gene CNV Profiles
Set type: cell line
Association: gene-cell line associations by copy number variation of gene across cell lines
Measurement: copy number variation by microarray

disease: large cell neuro- endocrine carcinoma (lung primary) (Cell Line Ontology, CLO_0008050)

High copy number (1153):
FJX1, PAMR1, TRIM44, ELAVL4, SLC1A2, LOC100507144, CD44, NBAS, CYRIA, DDX1, KATNBL1P6, ADGB, BAGE4, BAGE5, BAGE2, BAGE3, BAGE, MYCN, MYCNOS, ELOB, SRRM2, INSM1, PRSS33, PRSS21, PRSS41,
ZG16B, STXBP5-AS1, TPTE, PRR5, NKD1, HS3ST4, NOD2, CBLN1, C16orf78, ANKRD30BP2, SPMIP9, SNX20, CYLD, SALL1, SOD1P2, USP31, AQP8, ZKSCAN2, HS3ST2, SCNN1B, DNAH3, PDILT, UMOD, GP2, DCUN1D3,
LYRM1, COG7, GGA2, DCTN5, UBFD1, PLK1, PALB2, EARS2, NDUFAB1, ERN2, SMG1P1, NPIPB5, OTOAP1, ACSM3, SCNN1G, RRN3P3, MMP2, AGBL5, CORO1A, DOC2A, HIRIP3, LOC81691, ERI2, TMEM219, TAOK2,
INO80E, TLCD3B, FIMP1, ALDOA, PPP4C, TBX6, YPEL3, TMEM214, IRX6, SLX1A-SULT1A3, SLX1A, LOC613037, LOC613038, SULT1A3, BOLA2B, SMG1P5, CRISPLD2, LINC02911, LINC00919, ACSM5, MAPRE3, IL4R, KHK, EMILIN1, OST4,
CGREF1, PRR30, GRIK1, CHP2, PREB, ABHD1, GDPD3, ATRAID, SLC5A6, TCF23, LINC00922, LINC01082, ACSM2A, ZDHHC7, MAPK3, N4BP1, LCMT1, LCMT1-AS2, ANKS4B, LINC00917, MIR548W, CLDN17, THUMPD1, LINC00307, CLDN8,
CACNG3, TIAM1, LDAF1, TRIM72, PYDC1, IRX3, CD2BP2, DNAAF1, ZP2, CHAF1B, TBC1D10B, LOC100505727, LRRC3, LRRC3-DT, CASC16, TOX3, CNGB1, URB1, MRAP, SEPTIN1, MYL11, TRPM2, WFDC1, SNORA80A, URB1-DT,
ABCA15P, SLC5A11, CDH11, KIFC3, KATNB1, GRIK1-AS2, IRF8, KRTAP13-1, CRYM, LOC100653086, POFUT2, KRTAP19-6, KRTAP19-7, KRTAP6-3, KRTAP22-2, KRTAP22-1, KRTAP6-2, KRTAP6-1, KRTAP20-4, KRTAP20-1, KRTAP26-1, KRTAP24-1, KRTAP25-1, LOC283887, LPCAT2,
LOC388282, C16orf82, MMP15, GRIK1-AS1, USB1, CES5A, KRTAP15-1, KRTAP19-2, KRTAP19-3, KRTAP19-1, KRTAP19-4, KRTAP13-4, KRTAP13-3, KRTAP19-5, CHST4, TAT, LOC100132529, SPMIP8, ITGAX, ZNF19, LOC642852, ARHGAP17, DRC7, CES1P1, ZNF319,
WWOX, HSDL1, MAF, ZNF23, TSPEAR-AS2, CES1P2, CAPNS2, ARL2BP, RSPRY1, MLYCD, ADGRG1, SYT17, PRSS54, CFAP263, KCNG4, CETP, ACSM1, TNRC6A, PLLP, ACSM2B, TAF1C, ADGRG3, MIR4327, KRTAP13-2, CSNK2A2,
SLX9, KRTAP27-1, KRTAP23-1, ZFHX3, SBF2-AS1, MORC3, LOC440028, CFAP20, KRTAP20-3, KRTAP20-2, TSPEAR, CALB2, MIS18A, LOC554206, SIAH1, LOC146513, GNAO1-AS1, LONP2, LOC100507577, CLEC19A, ABCC11, ADAD2, ABCC12, LOC100507534, LOC100653057,
MBTPS1, LOC283856, GNAO1, LINC00160, NLRC5, LINC01426, MIR3182, CES1, PSME3IP1, SLC6A2, DSCAM, LOC729313, EVA1C, CPNE2, NUP93, HERPUD1, LINC00310, MIR802, ATP2C2, CMTR2, LINC01547, CFAP410, MIR155, MRPL39, LINC00515,
MIR155HG, KRTAP11-1, ITGAM, CDH13, SLC12A3, KRTAP21-2, KRTAP21-1, MX2, HCCAT5, NECAB2, KCNE2, OSGIN1, KCNE1, SMIM11, SLC38A8, KRTAP21-3, ZFP90, DNAJC27-AS1, BACH1, FAM3B, KRTAP10-1, ABCG1, RCAN1, LOC388820, DNAJC27,
LINC00315, GINS3, SLC37A1, APP, SLC5A3, MRPS6, KRTAP8-1, KRTAP7-1, TRAPPC10, KRTAP10-4, BACE2, MIR3935, DHX38, PMFBP1, TXNL4B, HP, HUNK, PCBP3, AGPAT3, DHODH, MT1M, MT1E, MT1X, MT1L, MT1H,
MT1F, MT1G, MT1A, MT1B, MT1IP, MT1DP, MT1JP, RRP1B, FTO-IT1, PDXK, CDH3, PLAC4, KRTAP10-3, ZNF295-AS1, KRTAP10-9, KRTAP10-10, KRTAP10-2, PWP2, MX1, CLIC6, HSF2BP, MIR138-2, CBR1, APOOP5, CSTB,
RRP1, ADARB1, KRTAP10-8, KRTAP10-7, KRTAP19-8, SETD4, JAM2, LOC400511, RBBP6, VSX2, PDE9A, KRTAP10-5, KRTAP10-6, LOC150051, UMODL1-AS1, LINC00189, DOP1B, SUMO3, UBE2G2, LINC00313, COL18A1-AS1, HPR, AMFR, SLC19A1, ITGB2-AS1,
BBS2, GATD3, CBS, SSR4P1, LOC284837, SOD1, SCAF4, PFKL, UMODL1, PRDM15, CDH5, LINC00920, MIR4760, DNMT3L, GABPA, LOC339622, ATP5PF, MIR3197, LINC00323, PTTG1IP, DSCAM-AS1, LOC100129617, U2AF1, C2CD2, DSCAM-IT1,
MT3, MT4, PKD1L2, NUDT21, OGFOD1, MT2A, RNU6-21P, LOC100129027, COL18A1, LINC00158, RSPH1, SMPD3, LINC00316, WDR4, TFF3, LINC00319, ICOSLG, TMPRSS2, CRYAA, LOC100288336, KRTAP12-1, KRTAP10-12, VAC14, OLIG2, OLIG1,
LINC00163, AIRE, RIPK4, TCP10L, MON1B, LINC00114, VAC14-AS1, LSS, LINC00159, LINC01548, SPATC1L, PICSAR, KRTAP10-11, KRTAP12-4, KRTAP12-3, KRTAP12-2, SYCE1L, IFNAR2, IL10RB-DT, SIK1, ZBTB21, LINC00161, UBASH3A, LTN1, ETS2,
LINC00322, FLJ41733, MTSS2, IL10RB, YBEY, PLCG2, MCM3AP, C21orf58, MCM3AP-AS1, GLG1, USP16, CCT8, RFWD3, FTCD, PCP4, RWDD2B, PKNOX1, B3GALT5-AS1, MAP3K7CL, FTO, PCNT, IGSF5, HYDIN, HEMK2, TFF1,
MIR4499, TMPRSS3, ADAMTS1, TFF2, B3GALT5, CRYL1, CLEC18B, NPIPB15, LOC283922, DYNLRB2, PSMD7, COL6A2, FA2H, MLKL, ITGB2, WDR59, NDUFV3, COL6A1, MIR5692B, LINC00113, PRKCB, LINC00111, GET1, MIRLET7C, MIR99A,
BRWD1, PSMG1, SH3BGR, HMGN1, CYYR1, LCA5L, BRWD1-AS1, LOC100652972, LOC400867, GPR139, MIR3156-3, LINC00479, LINC00112, FENDRR, ATP1A1-AS1, DIP2A-IT1, PRMT2, ADAMTS18, CD2, MIR99AHG, LOC100506172, TBX15, VAT1L, S100B, LINC00314,
PHF2P1, ATP1A1, LINC01549, KCNJ6, EFR3B, NUDT7, DIP2A, PTGFRN, PLXNA2, MIR125B2, POTED, PYCARD-AS1, CD101, CLEC3A, HSD3B2, MIR320B1, CSRP1, LOC100506459, MIR942, IGSF3, TTF2, TRIM45, MIR4719, NFASC, CD58,
MIR548AC, GSG1L, MIR1231, LOC441956, SPAG17, WDR3, LINC00442, ANKRD20A11P, ANKRD26P3, HSD3BP4, LINC00421, LRRN2, DACT1, TPTE2, UTP25, RPS10P7, TMPRSS7, ZNF423, VTCN1, ASTN1, TUBA3C, GDAP2, RNU6-52P, HSD3B1, PHLDA3,
MIR488, KIF21B, GALNT2, TNNI1, ZNF697, LINC00622, ANKRD20A9P, BTG2-DT, BTG2, OPTC, SERTAD4-AS1, SERTAD4, TENT5C, RNU6-76P, LOC100133286, LINC00408, RNU6-55P, PRELP, PHGDH, HMGCS2, LAD1, TNNT2, PIK3C2B, PKP1, RASSF5,
LINC01353, ABHD10, ETNK2, MAN1A2, PIGR, KISS1, REN, GOLT1A, FMOD, CHIT1, CACNA1S, PRR5-ARHGAP8, FCMR, LINC00628, CD34, BRINP2, MDM4, TAGLN3, NRIP1, NAV1, HHAT, IL24, PLEKHA6, TMEM9, MIR3687-1,
MIR3648-1, TEKT4P2, PPFIA4, MYOG, SLC26A9, PPP1R15B, RUMY1, NDRG4, CTSE, URB2, TAF5L, RHEX, ZNF48, FCAMR, G0S2, AVPR1B, SYT2, NUAK2, ADORA1, MYBPH, CHI3L1, CAMK1G, USP25, LOC100509303, ELF3,
MIR5191, TMEM183A, LOC100505650, PGBD5, DISC2, C1orf74, LAMB3, MIR4260, ADAMTS5, TLR5, IRF6, CYB5R1, EIF2D, TRAF3IP3, KDM5B, C1orf116, IL20, BATF3, IKBKE, BEAN1, IKBKE-AS1, PARP1, LOC284581, MTARC2, PCAT6,
MGAT4EP, SLC41A1, C1orf115, PM20D1, LOC148709, KCNH1, TNR, CNTNAP4, GNPAT, MAPKAPK2, KLHDC8A, IGFN1, RD3, SOX13, LINC00260, ADIPOR1, GARIN4, SNORA77, SWAP70, DISC1, PSEN2, DYRK3, CMIP, ZNF672, ZNF692,
MIR205HG, MIR205, SUSD4, MIR3124, FSAF1, IL10, C1orf198, SH3BP5L, LAX1, MIR1182, FAM89A, HSD11B1, VASH2, ATF3, NENF, MTARC1, ZBED6, IL19, TRIM67, ZC3H11A, KLHL12, RABIF, TTC13, SYT14, ATP2B4,
SIPA1L2, RPS6KC1, MARK1, AGT, HLX, ARV1, CAPN9, ANGEL2, TNN, LGR6, TMEM63A, LINC00303, STUM, LEMD1, LEMD1-AS1, RCOR3, KIAA0040, SNRPE, LEFTY1, CCDC185, CCSAP, PCNX2, NSL1, RAB4A, ITPKB-IT1,
NTPCR, ITPKB, TRAF5, LOC149373, SPHAR, PACC1, NEK2, LINC00467, MAP10, PGBD2, LEFTY2, PYCR2, MIR135B, CAPN8, PPP2R5A, SLC30A1, SDE2, COG2, AURKAP1, PHB1, SNORA16B, MIR1537, CNIH3, IL34, GPR37L1,
PTPN7, LOC284578, NCAM2, EPHX1, LYST, OR2T1, RAB3GAP2, ARL8A, PTPRVP, NID1, CDH1, HHIPL2, PYCARD, NGFR, MIR3658, OR2T6, CASQ1, CFAP298, LYPD8, TATDN3, UCK2, OR2G6, OR2T5, LINC02817, LOC388813,
OR14I1, BCO1, OR2T11, MIR1255B2, DCAF6, MIR664A, SNORA36B, SLC35F3, MPC2, SPATA45, FLVCR1-DT, OR2T2, OR2T34, FLVCR1, PBX1, MIR921, OR2T10, OR2T3, ADCY3, GPA33, HAO2, MPZL1, CDK18, ADCY10, OR2T4,
RCSD1, LOC100507391, GPR161, FAM43A, FAM78B, TIPRL, IARS2, NTRK1, INSRR, OR2T29, MIR215, MIR194-1, DUSP10, ATP1A2, KCNJ10, STYXL2, ATP1A4, CDYL2, BPNT1, MAEL, PEAR1, IGSF8, KCNJ9, ILDR2, OR2M2,
MAP3K21, EPRS1, LOC100505795, KIF26B, GNG4, TAF1A-AS1, OR14C36, OR2M3, TAF1A, SFT2D2, CYCSP52, ETV3, RNVU1-18, LOC400794, IRF2BP2, DPT, LINC00626, LINC01354, USP21, PPOX, UFC1, TSNAX-DISC1, LRRC52, LINC01139, KCNK1,
CAD, OR2T35, ETV3L, LRRC71, IL21R, MIR4427, OR2M7, LHX9, LOC100128751, LINC01132, CD247, LINC00184, LOC645166, XCL1, TMCO1, LOC100147773, RXRG, CAPN2, OR2T27, ANKRD36BP1, NIT1, DEDD, POU2F1, XCL2, MIR765,
OR2M4, TADA1, LMX1A, KLHDC9, ARHGEF11, LINC02961, MIR557, DUSP23, FCRL6, NECTIN4, PFDN2, TAGLN2, IGSF9, LOC100505918, LOC100288866, POGK, SNHG28, OR2T12, C1orf53, SLC30A10, TBX19, CFAP45, OR2T33, ARHGAP8, SLAMF8,
SLAMF9, VSIG8, CREG1, FMO9P, HSD17B7, NBPF15, ACKR1, PIGM, LOC440700, SLAMF7, PPIAL4E, PPIAL4F, FLJ37786, CCNQP1, LY9, CADM3-AS1, ARHGAP30, FLG, CADM3, AIM2, MIR4671, LINC01133, MARVELD3, LINC01142, DDR2,
OR10J1, USF1, F11R, LOC646268, OLFML2B, TSTD1, TSG1, CD244, ZDHHC18, PIGV, UBE2Q1, SLC9A1, SFN, GPN2, ITLN2, LOC284933, ARID1A, CHRNB2, KIRREL1-IT1, FCER1A, OR10J3, KIRREL1, ADAR, CCDC81, ITLN1,
EPHA7, GPATCH3, EED, TMCC2, CD48, TAFA5, PPIAL4D, NOS1AP, DPYSL5, NR0B2, TRNP1, OSTCP2, KDF1, TENT5B, NUDC, SCARNA1, IFNAR1, REG4, COA6, PPP1R8, FCRLB, NAMPT, WDTC1, TARBP1, MIR1324,
FCRL5, FCRLA, TDRD10, RPA2, MIR4535, CHD9, CD5L, F5, FCRL1, NBPF14, THEMIS2, FCN3, HIKESHI, OR10J5, ELAVL2, ATF6, POLR3GL, MIR4654, TXNIP, ANKRD34A, SMPDL3B, CNKSR1, CATSPER4, ZNF593, S100A7P3,
FCRL2, S100A7A, DUSP12, S100A8, MAP3K6, CD164L2, FCGR2B, SHE, APCS, S100A7, XKR8, FAM76A, SLC19A2, STX12, SYTL1, FCGR2A, FCRL4, MIR4643, S100A12, FAM110D, RGS5, RBM8A, GNRHR2, GPR3, PEX11B,
LOC100132057, LINC01138, IL6R, RHD, LIX1L, MIR1976, MIR556, SHISAL1, EFCAB6, LINC01310, CRP, CEP85, S100A9, MPPED1, IFI6, SPATA46, PGLYRP4, RPS6KA1, EFCAB6-AS1, PTAFR, MMS22L, TMEM222, PDIK1L, HMGN2, RNU6-48P,
LOC644961, ITGA10, LCE6A, WASF2, GTSE1, NUF2, DNAJC8, SH3BGRL3, FCRL3, ATP5IF1, UBXN11, TRMU, SULT4A1, KCNN3, DHDDS, MACO1, COQ8A, CROCC, SELENON, GJA8, SMCP, MIR5087, TST, LIN28A, RBFOX2,
RTL6, SLC30A2, MANEA, RHCE, EXTL1, RCC1, SNORA73B, ASCC3, ZBTB40, PRDM16, TRIM63, PVALB, LOC100506403, CCDC190, SPRR1A, MIR4251, SPRR4, GTSE1-DT, IVL, LDLRAP1, RGS4, MPST, RSRP1, MIR3667, LOC646471,
MTFR1L, SYF2, PHACTR4, HSPG2, LINC00898, IFT27, CD52, FCGR3A, SNORA73A, PARVG, GPHRB, LOC284561, SNHG3, TMEM50A, HSPA6, PAFAH2, LINC00207, SESN2, KIAA0930, CHKB-DT, LARGE-AS1, TTC38, SAMM50, EPHA8, EYA3,
CHKB, SPCS2P4, NBPF9

Low copy number (448):
PYM1, TMEM198B, MMP19, DNAJC14, ORMDL2, HNRNPA1, ATP5MC2, NFE2, MAP3K12, AMHR2, PCBP2, PRR13, LOC100652999, TARBP2, NPFF, MIP, ATF7, GLS2, SPRYD4, INHBC, NEURL3, MAL, MRPS5, BAZ2A, ATP5F1B,
DAO, BIN2, SNORD59B, SNORD59A, ZNF514, ZNF2, ZWINT, SP1, MSI1, PXN, PLA2G1B, SIRT4, RNU4-2, RNU4-1, TESC, GCN1, PXN-AS1, RPLP0, MIR4498, RAB35, TBX3, APPL2, COX5B, FBXW8, FAHD2A,
LOC643085, TRIM43B, PROM2, KCNIP3, C12orf75, RBMS2, LOC100130171, SMAGP, NACA, PRIM1, PTGES3, USP30-AS1, USP30, ORAI1, KDM2B, ALKBH2, UNG, CIT, NPAS2, FAM222A-AS1, FOXN4, FAHD2B, LOC100506691, BCL7A, MUCL1,
CFAP251, ACACB, HRK, DAZAP2, CKAP4, ANKRD36B, TCHP, TRPV4, GLTP, COX14, POU6F1, MIR4497, LOC100506123, ACTR1B, CERS5, TEKT4, LOC442028, OR6C4, OR2AP1, HSD17B6, COA5, UNC50, MIR1302-1, RHEBL1, LMBR1L,
DHH, MGAT4A, TUBA1B, VSIG10, GIT2, TUBA1C, SNRNP200, NCAPH, CIAO1, ITPRIPL1, PRKAB1, TMEM233, BICDL1, MIR1178, LOC100506551, ENDOU, WSB2, MRPL30, TMEM127, CHST10, ANKRD36, IL36R, LOC100506076, CSRNP2, LETMD1,
MITD1, PEBP1, RASSF3, MIR548Z, MIR548C, STARD7-AS1, STARD7, LOC100506286, CREG2, RNF149, SNORD89, MIR5696, CNOT11, SLC11A2, C12orf43, OASL, SENP1, RFX8, TXNRD1, PFKM, LIPT1, ASB8, NT5DC3, RFC5, IL33R,
CCDC63, AFF3, HIGD1C, VHRT, MYL2, GNS, CAMKK2, LTA4H, LOC100506797, CDCA7, HECTD4, REV1, LYG2, C12orf56, P2RX4, XPOT, LINC01127, IL1R2, NMS, PDCL3, FBRSL1, EID3, CPM, MAP3K20-AS1, SFSWAP,
TANC1, IL1B, MIR4772, IL18RAP, IL37, TRAFD1, LOC100507195, TUBA1A, C2orf15, P2RX7, SLC9A4, LOC100507065, TBC1D8, RPL31, TCP11L2, B3GNT4, MMP17, HAL, HELB, TBK1, LOC100130238, SP3, TFCP2, SCTR, TMPRSS12,
ATF1, LOC100506869, EP400P1, NAA25, DDX51, RPL6, TTC41P, CCNT1, EIF5B, LYG1, TXNDC9, EP400, LOC100505978, RFX4, ANKRD13A, SUDS3, SNORA49, PUS1, IL1A, ATP6V0A2, GRIP1, LOC338797, ATXN2, SPATS2, LOC100335030,
IRAK3, PSMD9, LOC100287944, P2RX2, LRCOL1, ULK1, TMT1A, MAP4K4, ALDH1L2, NOC4L, IL36G, ANAPC5, MIR3657, TMEM131, BRI3BP, RILPL1, WASHC4, OR6C68, KANSL2, MIR3908, TMED2, IL18R1, LRIG3, IL22, NOPCHAP1,
SLC9A2, PPP1CC, SRGAP1, IL36B, PRRG1, SAXO6, HVCN1, MAPKAPK5, DPP4, RNF34, ERP29, DDX55, MYRFL, IL26, LOC100128840, ADAM1A, MIR4494, C2orf92, TMEM116, DIABLO, LGR5, CKAP2L, TMEM37, H1-7, ZNF641,
KICS2, ANP32D, LYLDT1, LOC100190940, TMEM177, BRAP, LOC100505923, RPSAP52, EIF2B1, ACAD10, ALDH2, TSGA10, DRAM1, CFAP221, RPAP3, SNORA2B, AMDHD1, TMBIM4, FZD10, FZD10-AS1, LIMA1, LOC100508329, C12orf76, DIP2B, CCDC38,
TMCC3, NT5DC4, OR9K2, MIR5700, IL1R1, STEAP3, MAPKAPK5-AS1, IL36A, PCED1B, TCTN1, OR8S1, MIR1293, FAM186A, MIR1291, SNORA2A, SNORA2C, MIR4698, PCED1B-AS1, LALBA, TCTN2, LLPH, MSRB3, RAN, LOC100131131, DAPL1,
CARD9, TMEM182, SLC67A2, MPHOSPH9, AVPR1A, SNAPC4, DNLZ, GTF2H3, RIC8B, RXYLT1, TMEM132C, IL38, IL1RN, IL36RN, MARCO, PSD4, CYP27C1, FAM222A, LINC01123, NFYB, LOC100129940, HMGA2, MIR4267, MIR4436B2, MIR4436B1,
LIMS3-LOC440895, LIMS3, RGPD5, LOC440895, LOC100506563, MIR4419B, PTPRB, LOC100507330, SLC16A7, ERCC3, CBX5, VPS33A, LARP4, CPSF6, SNRNP35, RILPL2, MIR1279, POLR3B, UPP2, MTERF2, TMEM263, YEATS4, POLR3A, LYZ, PPTC7,
DPY19L2, IFT81, LOC100293704, KMT5A, CRY1, MIR3652, HCFC2, GLT8D2, SLC41A2, GCG, LOC100499194, LINC01191, CFAP54, OR6C76, IFNG, OR6C70, KRT19P2, MIR492, CDK2AP1, MTRFR, SBNO1, NCOR2, ATP2A2, ANAPC7, WIF1,
CAND1, GNPTAB, RAD9B, GPN3, VPS29, FAM216A, ARPC3, DDX18, LIMS2, CCDC93, TMEM185B, GPR17, MIR4785, USP15, TAFA2, IGF1, DBI, RAB3IP, TSN, HSP90B1, PTPN18, NUP107, SLC35E3, LOC100507250, IMP4,
VMA22, ACVR1, CLASP1, NCK2, PRDM4, CLIP1, TSPAN8, TDG, LOC732360, UQCC6, SNRPF, CLIP1-AS1, METAP2, AMIGO2, TTL, POLR1B, CHCHD5, ASCL4, SLC20A1, FLJ42351, NTN4, PGAM1P5, PLA2R1
